Meclofenamic Acid
Homo sapiens, Enrichr library IDG Drug Targets 2022

Set type: protein targets of a drug or compound
Resource: https://drugcentral.org/

Genes (11):
AKR1C1, AKR1C2, AKR1C3, ALOX5, AR, FABP1, FABP2, MAPK1, PTGS1, PTGS2, TTR
